Organism: Rattus norvegicus
Source: Gene Ontology annotations
Aspect: molecular function
Evidence codes: IEA electronic annotation; ISO sequence orthology

Genes annotated directly (2):
- Rps3 (ribosomal protein S3): enables, ISO
- Rps3l1 (ribosomal protein S3 like 1): enables, IEA

GO term: oxidized pyrimidine DNA binding
Binding to a DNA region containing an oxidized pyrimidine residue.
Identifier: GO:0032358
Synonyms: oxidised pyrimidine DNA binding; oxidized pyrimidine base DNA binding; oxidized pyrimidine nucleobase DNA binding
Parent terms: is a oxidized DNA binding
